zf-TRAF domain binding
Sus scrofa, Gene Ontology annotations

Binding to a TRAF-type zinc finger domain of a protein.

Identifier: GO:0044198
Synonyms: TRAF-type zinc finger domain binding; zinc finger TRAF-type domain binding; zinc-finger-TRAF domain binding
Parent terms: is a protein domain specific binding
Aspect: molecular function
Evidence codes: IEA electronic annotation

Genes annotated directly (1):
- TRAF3IP3 (TRAF3 interacting protein 3): enables, IEA
